Organism: Homo sapiens
Source: RegNetwork

Targets (3):
CCND1, MYC, PPARD

Regulator: JUP (junction plakoglobin)
